cel-miR-794
Caenorhabditis elegans, TargetScan Worm 6.2

Method: predicted from conserved seed matches in 3' UTRs; 8mer sites are usually the strongest, then 7mer-m8 and 7mer-A1

Predicted targets with a conserved site (116):
lin-14, daf-9, uba-1, nhr-154, gcy-31, F41B4.3, nhr-41, nduf-7, lmp-1, col-167, T14B1.1, sel-7, egl-10, nhr-3, F35G2.1, ttr-31, daf-5, ari-2, cog-1, nep-26, nhr-17, C46C2.2, psa-3, fkh-7, C50B6.3,
twk-44, T25D10.4, pan-1, ceh-14, ntl-3, epg-7, hil-7, T25E4.1, col-91, zfp-1, tag-97, dpy-2, snu-13, unc-129, mct-6, mdt-26, ocrl-1, sox-2, nhr-43, rnt-1, cri-1, sta-1, nhr-138, ceh-18, helicase,
skn-1, mak-1, scpl-3, sulp-1, unc-71, lat-1, rbm-26, tsp-9, ets-9, dep-1, rsbp-1, M60.7, Y47G6A.32, ephx-1, syd-9, lsy-2, Y73E7A.8, mig-2, nhr-19, ent-2, dmd-10, pitr-1, fos-1, nhr-4, aakg-5,
K02E10.4, F32B5.6, F18C5.10, ZC190.4, C18H7.1, ztf-7, flcn-1, W02C12.1, dct-1, mdt-15, cfz-2, ccr-4, hbl-1, zig-1, hrpf-2, ctbp-1, C05E11.3, lin-28, inx-6, mab-31, daf-16, evl-14, nhr-84, hmg-5, cids-2,
tbc-10, K01A2.10, fln-2, K10C3.4, meic-1, daf-12, Y54G2A.26, pde-2, nhr-66, ztf-16, F57G12.1, K04B12.2, mdf-2, nhr-25, ZK154.1, kin-20
